Organism: Mus musculus
Source: CellMarker 2.0
Tissue: Heart
Condition: normal

Marker genes (6):
- Ccl5 (C-C motif chemokine ligand 5): experiment (PMID 30912746)
- Gzma (granzyme A): experiment (PMID 35222420)
- Klrb1a (killer cell lectin-like receptor subfamily B member 1A): experiment (PMID 35222420)
- Klrk1 (killer cell lectin-like receptor subfamily K, member 1): experiment (PMID 30912746)
- Ncr1 (natural cytotoxicity triggering receptor 1): experiment (PMID 32431172)
- Nkg7 (natural killer cell group 7 sequence): experiment (PMID 35222420)

Cell type: Natural killer cell, Heart
Cell Ontology: CL:0000623
Papers: Single-cell expression profiling reveals dynamic flux of cardiac stromal, vascular and immune cells in health and injury. eLife 2019 (PMID 30912746) | Single-Cell RNA Sequencing to Dissect the Immunological Network of Autoimmune Myocarditis. Circulation 2020 (PMID 32431172) | Single-Cell RNA Sequencing Identifies Intra-Graft Population Heterogeneity in Acute Heart Allograft Rejection in Mouse. Frontiers in immunology 2022 (PMID 35222420)
